HMGN4
Homo sapiens, miEAA, miRTarBase mature

microRNAs (19):
- hsa-miR-2113
- hsa-miR-505-3p
- hsa-miR-1243
- hsa-miR-3163
- hsa-miR-124-3p
- hsa-miR-3145-5p
- hsa-miR-5010-3p
- hsa-miR-548az-3p
- hsa-miR-3654
- hsa-miR-548f-3p
- hsa-miR-6830-5p
- hsa-miR-548ar-3p
- hsa-miR-548e-3p
- hsa-miR-5695
- hsa-miR-7-5p
- hsa-miR-5582-3p
- hsa-miR-340-5p
- hsa-miR-548a-3p
- hsa-miR-615-3p
